# ovarian serous carcinoma

Organism: Caenorhabditis elegans
Source: Alliance of Genome Resources disease annotations
Evidence codes: IEA electronic annotation

An ovarian carcinoma that has material basis in the lining of the ovary and produces a serum-like fluid.

Associated genes (6):
- daf-18 (Phosphatidylinositol 3,4,5-trisphosphate 3-phosphatase and dual-specificity protein phosphatase daf-18): marker via orthology, IEA based on PTEN (Hsa)
- mkk-4 (MAP kinase kinase mkk-4): implicated via orthology, IEA based on MAP2K4 (Hsa)
- ncam-1 (NCAM (neural cell adhesion molecule) homolog): marker via orthology, IEA based on NCAM1 (Hsa)
- R02F2.1 (Cyclin-like domain-containing protein): marker via orthology, IEA based on CCNG1 (Hsa)
- sek-6 (mitogen-activated protein kinase kinase): implicated via orthology, IEA based on MAP2K4 (Hsa)
- svh-5 (ETS domain-containing protein;Ets-domain protein): marker via orthology, IEA based on EHF (Hsa)

Identifier: DOID:0050933
Synonyms: serous carcinoma of ovary
Parent terms: is a ovarian carcinoma
